Kinome_3819
Homo sapiens, DSigDB

Evidence: kinase inhibitor profiling, Roche panel

Targets (3):
- NTRK1 (neurotrophic receptor tyrosine kinase 1): Ki 3.98107 nM
- NTRK2 (neurotrophic receptor tyrosine kinase 2): Ki 1.0 nM
- NTRK3 (neurotrophic receptor tyrosine kinase 3): Ki 1.58489 nM
